# NCOR1 (nuclear receptor corepressor 1) (part 4 of 4)

Organism: Homo sapiens
Source: TFLink, small- and large-scale evidence

Targets, continued:
NKX3-1, HAPLN1, SPDYC, ENTPD4, VMA12, NDUFB11, RTTN, LOC730098, IQCH, WFDC3, FGF8, COPS2, KCNH1, SCRT1, NUDT21, ITGA1, EDF1, PIGX, MARVELD3, PCDHA7, TRAPPC13, SNTA1, ZNF879, ANKRD34A, AHSA1,
TRIM6-TRIM34, AVL9, NPAS1, GGACT, HTD2, LRRD1, COMMD5, HYLS1, RPS6KB1, NUDCD2, PLOD2, ASCC3, GDF11, RHPN2, ACRBP, MST1R, CIDEC, GSN, LHB, RAPGEF1, ZNF609, EHHADH, TMEM222, CUL4A, CELF2,
RBAK, GINS3, MTF1, TMEM190, CKAP2L, DNAH3, NDUFAF1, NAALADL2, ST14, NDUFAF6, OSGEPL1, GTSE1, KNSTRN, TRAM1L1, SMYD3, IGLV3-1, ZDHHC7, COPS3, MKRN2, PLEKHF2, MMS22L, NOC4L, PCDHB10, PPM1G, RAB31,
MDH1, RBBP4, RFLNA, FSD2, YBX3, PIPOX, HIGD2B, TUBGCP4, RNF149, ELAPOR2, PIMREG, MCOLN1, CDK20, AHCY, ELP6, BRD2, MIGA1, PIWIL2, TUBB, TMEM167B, HEYL, UPF2, CFP, NNT, BRF2,
SMIM22, CCDC150, SEC22A, MACF1, DPP6, TAF1A, HABP4, PLD5, TTC14, PBX2, RTN4RL2, SIK2, RNF185, NSG2, ZNF90, SARNP, SIPA1L3, FOXA1, SUZ12, WDR74, BLOC1S6, HCST, PIH1D1, ITSN1, HRCT1,
ZFYVE1, ARMC8, BCKDK, MAST3, YWHAB, SLC39A5, EXOSC2, LGALS3, RMC1, CERS4, MCUR1, MUS81, SNRPB, BCL2L1, CNOT10, ME2, NFIX, CXCR3, VPS18, STPG1, YTHDF1, IL4I1, NFU1, OTULINL, JOSD1,
ARL14EPL, FBXO8, NUDT3, PDZK1IP1, ZNF789, NUTF2, APIP, CKB, SLC9A8, STRN3, NBAS, PMP22, RIOX1, GCLM, BPNT1, DAB1, DDX60L, EXOSC1, TNIP3, GNAL, FZD3, ARFIP1, IDI1, LMBR1L, PDE3B,
ARID3A, ZBTB9, ZSCAN32, TBCB, CBX1, SLA, BPGM, B4GALT5, SERPINB8, SLC25A15, CXCL1, TMEM60, DLD, STX2, HAT1, HIBCH, KLF4, PAM, FAM110B, SERPINA7, TSPAN31, SLC45A4, MYCBP2, BCOR, VPS37C,
WBP4, TMEM115, MTHFS, NAXE, RAB14, TBC1D20, GPANK1, TGFBI, HGD, RBFOX1, CST7, ZNF12, PINLYP, CAMTA1, ERCC2, IQCB1, SAP130, FYCO1, SESTD1, ANKRD18A, SF3A1, RASAL3, SURF4, MCTS1, SMARCB1,
CYB5R3, ZNF17, IGSF5, STK25, DEFB119, SCRIB, PGBD5, CLEC2D, ARL4D, SPPL2A, ARAF, HIPK3, CERCAM, CTC1, RIMS2, KBTBD2, SLC17A6, IFIH1, ARHGAP26, HDAC6, MTMR9, MYPOP, AMPH, GCGR, CMTM2,
RPS9, KCTD13, MYORG, XPO1, HSPA1A, ACIN1, POLL, BCL2L12, TBK1, MAP3K13, PCGF3, VPS11, WNK3, COPS8, TAOK1, CSPP1, GP1BB, ABRAXAS1, CDC14A, APOBR, APLP2, TMEM108, RDH10, COL5A1, DCK,
OCEL1, ATP5MC1, FSIP1, LAMA3, S100Z, PPP3CC, FAM168B, DXO, ZEB2, KIAA1671, ATP6V0C, CELSR1, LCN2, RHBDD1, TNNI2, CEP128, EZH1, IGF2BP1, GALNS, BIN3, CIAO2B, MRPL50, TXNL1, ZNF143, CFAP52,
LRPPRC, IMPDH1, BTC, RAC3, HEXB, DNLZ, CHD5, CPNE5, EDC3, SLC25A22, RMDN3, MIS18A, SRI, GLCCI1, BMF, LMAN2L, NR4A1, TRMT10B, ZNF593, MAP3K20, SF3B1, CRAT, DCTPP1, ZIC2, ZBED8,
RDH11, DCAF6, SH3GLB1, GPR39, COX17, ACP1, MRPL39, KCMF1, LRTM2, PRR29, SLC67A1, TMEM43, ADGRF5, PTPA, CD59, YME1L1, TUBB1, PDE12, ZNF248, PLEKHG6, SLC41A3, PCGF1, CHD1, AKAP19, FHDC1,
SDK2, ANKMY1, IGFBP7, ST3GAL2, APP, SCAF4, THRB, OPRM1, OVCH2, DBNDD1, PRDM8, IGSF1, KLHDC4, C20orf96, SNRNP200, KDM5A, MAP3K3, MAP3K2, RBCK1, PTPN9, ETV1, URGCP, CHST13, OBI1, UBR4,
CANT1, DDX49, RAD9B, GUCY2C, ANKUB1, TMEM268, DENND4C, EXOC1L, ZNF556, GMIP, MRPS23, BTBD18, LRRC47, MYH14, SMIM30, MAGEF1, ELAC1, CGB1, LBR, MICALL1, POLE, MRPL53, SYCN, GNA14, HSPA2,
ALKBH6, MCM6, AMOTL1, DVL3, CTHRC1, TMEM106C, TGM3, SSBP2, DPY30, SH3BP5, RO60, ECD, OCLN, SPEF2, CIDEB, KCTD20, TAS1R2, KLF2, TENT4A, FRAS1, PCM1, FBXO34, TTC9C, SLC43A3, ODR4,
MAPK8IP3, RPRD2, EGR3, OSBPL3, FABP1, TUBG2, PCYT1A, NCBP2, TEX38, EFNB1, CAPN8, ABCB9, BHLHE40, TLNRD1, SEPTIN4, ACY1, GTF2I, SAP30BP, ZNFX1, OTUD4, FGF5, ZNF267, SLC26A8, CYP19A1, WDR55,
CALU, ACP2, IL1RAP, PRRT4, SRSF8, RTN2, ZBTB20, PPP4R3B, ELK3, LZTS3, REPIN1, CLDN5, HNRNPU, TMEM63C, PPTC7, DNAJC7, INPP5J, EEF1B2, OCIAD2, NR4A2, EEF1AKMT2, ZBTB38, SLC43A2, CNOT4, PFN1,
LAG3, LACC1, KDM7A, ATP6V0E2, FOXM1, DNAJC25-GNG10, CYB5R5, HSBP1, KCNJ12, FMNL1, SLC5A8, RNF126, GM2A, POLD2, C1GALT1, CDC14B, TOX4, PDHA1, ARID1A, CRLF3, SPATA2L, AMN1, MTMR14, ACOT1, GRK4,
LIN7B, PLAA, SCAMP4, RDH8, SH2D4A, TRA2A, AK9, SMIM5, PKDCC, SLC22A14, PPP2R2D, JSRP1, GAPT, TMBIM1, ZNF850, MTMR10, PRMT7, MAPK9, TBPL2, WDR36, LRIG2, KDELR1, EMC6, GTF3C3, PRPF8,
FBXL6, LTB4R2, UBE3D, PTPDC1, ZC3H18, ZNF253, ZNF75D, SMC3, ICAM3, TMEM38B, NSL1, NAGS, CEP41, TMPRSS9, ENDOV, FAM204A, GRIN1, BOP1, LIAS, ZFP90, UQCRB, CCT6B, CTDSPL2, NCAPG2, PDZD11,
IL17REL, USP19, TRIM26, SEMA6A, COA3, NAA60, THBD, TADA2B, NDUFAF8, ASCL5, GYG2, TYW3, ZNF469, THUMPD3, VPS51, NHSL1, SELENOP, FURIN, GAL3ST3, BEND6, PNO1, SRRM3, ELAVL2, OXSM, CSTF1,
NIM1K, SMIM43, NMT1, METAP1D, PSEN2, SIRT4, FAM32A, ZBTB22, FIS1, REV3L, AKT3, CENPS, TYW1, PADI2, CAAP1, TBC1D7, INO80B-WBP1, EAPP, RASA1, PTCD2, TRAPPC4, MAPK10, PDXP, MICAL2, PTH2,
BAG3, CDK5RAP3, CCDC88A, RABAC1, PHACTR1, USP35, GPR17, PITPNM2, QSER1, CST5, NAA35, DAXX, CSRP1, DPEP1, MS4A6A, SLC48A1, DDX17, CYP27B1, ARMC9, VIPR2, C2orf68, SCRN3, CUL4B, SKI, NOSTRIN,
KASH5, THAP7, SMYD2, MRPL16, IFITM2, GLRX, PRH1, PKD1, KCTD19, HHLA2, RAB3A, ACOT11, GALNTL5, PIP4P1, CDKL3, RBM8A, PPT1, SALL2, IQCE, RARRES1, KXD1, CEP78, ALG5, ACTMAP, FNBP4,
ABCE1, SPSB4, WRN, ZNF425, REXO2, DBNDD2, SLC2A6, PLA2G2E, CLNK, WWC2, SPAG8, C4BPB, WWP2, SLC13A5, AQP3, USP44, GYPA, ELANE, NBEA, PRSS57, TARS1, HAPLN2, ZNF3, PRKACB, WRAP73,
STBD1, STT3B, SLC5A5, RMDN2, IRAG2, PTPRE, POLD3, MARK4, MTX2, COL13A1, CNP, RAB25, SIGLEC9, CHD2, RAPH1, CGN, CCDC83, UBTD2, TIGD2, HPCAL4, RAB8B, TECPR2, MIIP, GTF3C5, LY6G6E,
RHPN1, PSME4, LCK, ADARB1, IMMP1L, UBQLN4, CCDC28A, POLR1B, ANGPTL6, SEMA3F, C15orf62, MOSPD3, MBD4, TARS3, GRAMD4, GLMN, LTAP1, MASP1, ANKRD27, MRNIP, SPATA1, TRIB1, UBE2H, EFHD1, SOHLH2,
DPYSL2, WASL, ZFP30, MCRIP2, DCAF8, MIS18BP1, DECR1, PHF10, ARCN1, FAM3C, KCNC4, RHBDL1, CTNNB1, CYB5A, SAPCD1, CMSS1, AUH, PIP4P2, IST1, ZBED2, PDE9A, APOO, HES6, VTI1A, ZNF619,
BDH1, CEP43, NCOR1, MYO16, GLT1D1, ZNF622, GRIN2A, LRRC25, EEF1AKMT4-ECE2, PABPC1, ADI1, RPRD1A, CCDC71L, OCSTAMP, RPL18A, POLE3, TMEM171, ATF4, KLK6, CXXC4, PDCL3, BACE2, IPO5, ZNF74, TRIM3,
GEMIN5, ADGRL3, FERMT2, RWDD4, SYT9, VDAC3, ZNF839, CRISPLD2, ENSA, CFAP96, UNK, ALDH1A2, FSCN3, GTF2H3, CD226, ANKRA2, KCTD15, CSAD, MAP7D1, CISD2, GLI4, VPS26C, SOCS2, ARHGAP42, KDM6B,
KTN1, ADGRA2, NFAT5, SLC10A4, LYG2, AQP1, GRIN2D, MIA2, MARCHF4, HDLBP, GFM2, CBFB, DYNC2LI1, KLHL26, SPEF1, ZNF594, ALG10B, DEPDC1, CEP104, TMEM144, DNAAF1, PNPLA1, KCTD10, DUS4L, COX6A2,
MYOZ3, SPPL2C, CATSPERG, RAG2, TIMM50, COG2, MAT2B, LMF1, NCBP3, KNCN, SMAD7, MLLT6, CHEK2, RBM45, ACSS3, ZNF843, CCT4, ARGLU1, TMEM220, RNF40, IGLV7-43, MYL6, PTPN12, EXPH5, FKBP1A,
NKIRAS2, TSACC, GYPE, PDE6G, MFAP3, LGMN, SPP1, NUP93, LTK, GPR160, KALRN, MAP7D2, DHRS7B, EIF5B, RALGPS1, ACTG2, KBTBD6, TMEM167A, PIP5KL1, COMMD8, SMCO4, UBA1, CAP2, ZBBX, APOE,
RRBP1, FUT8, FUBP1, UMODL1, CD22, TMEM263, NOCT, ADORA3, MAPKAPK5, MBOAT7, OR14A2, SELENON, VASP, MRPL21, PKD1L2, MISP, SNRNP70, CSNK2A2, SPNS1, NDUFC2-KCTD14, ZACN, RPS19, ZNF429, SIRT6, SGK3,
CNTROB, DUSP12, PPM1N, ZNF527, SECISBP2L, ARID1B, C10orf105, APBB1IP, ZNF670, EFCAB11, AFF1, DAGLB, TRIM47, GRAMD1A, KCTD17, SCAPER, ABCD4, SPG11, CARD14, CFAP58, TMEM254, PMS1, RPL31, ZNF577, HKDC1,
C6orf132, ZNF396, CDKAL1, MLLT10, TDRD7, IDE, VPS28, ANXA2R, ZNF280D, TOP1MT, SRCAP, LHFPL2, ADARB2, PPIG, TAX1BP3, EIF4EBP2, ZZEF1, SLC29A3, PLB1, INHA, FAM114A2, SAP30, TRIM32, IL17D, ACAT2,
B4GALT1, PXN, GFPT1, PPP1R3B, SULT2B1, XRCC6, SGF29, JAZF1, IL5RA, ZNF451, ATP2B4, PDS5A, CEP192, NOP10, BCL9L, SDHAF2, PDLIM7, TES, ZNF117, ATAT1, NRDE2, CLDN7, AADAT, GOLGA6L7, TNFRSF10C,
PDCD11, GALNT5, ACTA2, THBS4, MICOS10-NBL1, GPX4, NAB1, TACC2, AKAP11, NDUFS7, TCF24, RPP14, KRT80, NDUFAF2, RAB4B, COL9A2, PRPF38B, MSLNL, MACROD1, PPCDC, MYO9A, ZNF776, METTL4, KLHL32, C1QTNF6,
TRIP4, STARD4, PRRG2, PIK3C2A, CACTIN, FA2H, SSX2IP, CDK4, C11orf52, TNRC6B, COASY, S1PR4, CNGA3, STRIP2, KIAA1143, LAMC2, PHB1, CTF1, BNIP3L, RMI2, TSPAN5, YWHAQ, XRCC3, FLT4, CALR,
NDUFA8, HNRNPM, DOCK2, GK, PSD3, ECPAS, B3GAT2, TSC22D2, PTBP3, TRADD, TMX1, SH3BGR, HNF1B, TMCC3, MRPS10, LIN37, RXRB, KLHDC10, MLKL, TBX1, TLR1, CLCN5, FBXO41, WASF2, EVI2B,
PPM1H, SNRPB2, DDB1, PIK3CD, ZNF280A, ASF1A, RPL12, CENPE, BLTP3B, SUV39H2, ZNF106, EPCAM, SLC38A7, ZNF160, SLC25A34, PEX11A, ERBB3, BTBD1, GTF2H5, KDELR2, H2AC6, IGSF3, AIP, DNAH8, PKIG,
SEMA3C, TBC1D13, PGBD2, SCML2, PIGQ, CEP44, OBSCN-AS1, VCL, NLRP12, ZC3H11D, FUOM, ARMC1, ATL1, SLX4, TESC, ZFAND3, SCAMP2, NFE2L1, NT5C2, AMDHD1, MAD1L1, WRNIP1, MRPL20, MARCHF2, MEFV,
HYI, RPS18, HAUS5, LMBRD1, PARL, ARMC2, MKNK2, XKR6, DTD2, TBCEL, JMJD6, CENPX, MRPL40, TAB2, ARID4B, HUWE1, NENF, MYOM2, SPAG9, APOBEC3H, EOGT, TYW2, ARMH3, LOXL2, IFT57,
KAZALD1, FAM43B, ESRRG, FBXO45, SHLD3, ASCC2, TGM2, LYN, DOP1A, PRELID2, USP29, BMP7, MYH7, KCNC3, SNRK, ATP8B1, CPT2, ZBTB41, ZNF233, UPP2, NUP214, PSPH, TMEM209, ARTN, TMED5,
FNDC3A, PDCD6IP, RHOU, MTHFD1L, ARRB2, MED20, IL18R1, ZNF202, AQP11, TNFAIP1, LYPLA1, SLC35D2, RHOBTB3, TRAP1, EHMT2, FBXO3, TXLNG, IFT38, AGPAT1, BLOC1S4, DIMT1, PIGU, CHD8, UBE2L3, TCTN3,
NCOA4, SMAD6, TM9SF2, VAV3, MRPL54, HES1, FASTKD5, ATAD1, PRR11, TBC1D17, AKAP8, IGFBP3, ARSI, SYT8, UROD, TOPORS, MMS19, GRHL3, FGD2, A1BG, NR4A3, ANKRD37, ZBTB48, VAV2, PFDN4,
ATXN7L3, RHD, TMEM260, SYNJ2BP, CARMIL1, NR2C2, TIMM9, LRRC74B, SULT1A1, MFN1, PCDHB11, BHLHE22, TAF5L, NACC2, ABHD17A, PRORP, SLC35F1, RAD51D, MAN1C1, BIRC5, ABHD14A, FAR1, TMA16, MCC, PDE1A,
BRAP, MPHOSPH8, POLD1, CHAF1A, PHF11, ZNF283, TP53INP1, TMEM9, CDHR3, TC2N, CNDP2, ADAMTS6, RPS13, C4orf36, MAN1B1, RASGEF1C, PRUNE1, MTA3, DENND2D, BBS1, MCCC2, RTEL1, TRAPPC1, ZNF300, EVPL,
ZNF852, FOXN3, ADNP, ARHGAP31, TMEM154, YTHDF2, FBXO36, CDR2, EMILIN2, TRIR, RNH1, AFM, SP2, TREML2, MGST1, ZER1, MAP3K21, AXDND1, LRRC8C, FTL, DYNLT1, NAPEPLD, CHTOP, NIP7, MIP,
ACAD10, JAK2, TARBP2, TRIM33, TRAPPC9, SLC25A4, VRK1, RUNX1T1, TEDC1, ZDHHC21, DENR, SLC15A4, ME1, PIGM, SEC61A1, PCF11, PSMD6, CABP5, JPT2, SFXN4, INTS15, PM20D2, HEY2, AIM2, VCP,
PSMG1, GNB3, RBM43, MDM4, SDF4, NEU4, TM9SF4, IPO7, RIGI, PMF1, NUDT11, MARCHF7, FBXL8, ZFR, WHR1, SDHD, CBR4, IFT74, ATOH1, RPUSD3, SLC25A26, TSTD2, HDIP1, ILK, SFRP4,
SLC4A5, L3HYPDH, FKBP2, NISCH, SPMIP4, DNAJC30, PPM1L, GSTA4, SYT1, KAT14, ZNF844, CDC40, DYNC1I2, ARHGEF1, CYREN, DLL3, SPO11, ZNF322, CEACAM21, ATP5MF, ZNHIT3, TAB1, ZNF773, BET1, CEP95,
SNRPC, PIWIL4, TRIM36, ITGAM, ITGA6, FAM133B, RAP2A, CA10, CCDC141, CRIPT, CHMP7, VTA1, SH3D19, CREB1, MT-CO1, C2orf76, OR10J5, ECE1, SLAIN1, ATMIN, GLOD5, ODAD4, RUBCNL, C11orf21, ZNF888,
TRAPPC11, TMED7, GLYATL2, EMC3, RNF216, ABCB6, CLVS2, MDFIC, ZNF529, DCAF15, TMC7, RGS9, DNAJC5G, C8orf34, ZNF576, TEX2, CDK2AP2, IL18RAP, ELF1, MSMP, MXI1, ALS2CL, TTC19, PPM1D, FAM120AOS,
PARP4, AVPR1A, LAMTOR3, PIGBOS1, SYK, LINS1, LIPA, LRIG3, HAUS2, RMDN1, ST8SIA4, TRAF2, SGMS2, CDK14, PARS2, GGA3, ZNF585B, SNRPD2, SLC66A1, NFIB, PLXNB1, SPRY3, KCNF1, CRABP1, LLGL2,
GOLGA5, IDH1, SMYD4, MAP4, DYNC1H1, ACTN1, PRKCE, CDH1, SGMS1, TARDBP, DKKL1, NFKBIA, MSANTD4, OSGIN2, GFM1, PAFAH1B2, C2, POLA2, ELOVL2, TSPAN8, PLEKHJ1, TXNL4B, BANP, ETHE1, CERT1,
HAS2, ARHGAP27, RPS5, DARS2, PTS, CRACDL, UBR1, ARPC5L, WDR20, AP3B2, LGALS8, IGLV6-57, RANBP2, MAPT, EIF5, TIMELESS, TEDC2, RFC2, ISCA1, TMEM200A, BUD31, MANBA, SLC9A2, HCK, C4orf51,
CABP1, ACCS, TP53RK, NKRF, DPYSL3, CSKMT, MLPH, ERFE, CCNA2, ATG4D, ZNF511-PRAP1, SLC2A14, MOB2, FLNB, GRM8, RTRAF, SSC4D, OTULIN, TMEM221, NKAP, RB1CC1, BCORL1, RPS23, ZNF548, TBC1D10C,
SAFB2, NCF4, RAB26, ANKRD7, COLQ, TMEM25, GALK1, ZNF44, COG4, PFN3, TMEM248, ATP5MC2, TAOK2, EIF2B5, ACD, PTK2, CAPZB, BCAS2, CYP2A7, DNPEP, NECAP1, TWF2, DLST, FANCG, TCERG1,
C9orf40, FAM20B, FPR1, VXN, RBX1, KRT8, RC3H1, EIF4A2, MARCKSL1, ARRDC3, MDH1B, ERLIN1, CDIP1, WDR47, MBD6, MSANTD2, CKAP5, TRABD, ACTR10, ICE2, KRT76, PALS2, SERTAD3, SCAF11, VPS72,
MISP3, CDH15, RCCD1, CCDC9B, KIRREL3, SLC67A1-AS, SIRT1, SRGN, BTD, CSDE1, YARS1, FRMD5, GALNT3, LDHC, TULP2, COCH, AKR1D1, GATC, LOC645967, RUFY3, CLOCK, GOLT1B, TFEB, PLIN2, MRTFA,
ENOX1, PARP3, FAM20A, EME2, LEKR1, GAS7, KRABD1, NGFR, FOXRED1, SEC61A2, MTX3, PDAP1, MAN2C1, CGGBP1, SRD5A1, CNOT6, KIRREL2, VPS53, LAMP3, RAD51, SH2D7, PTMS, PTGES3, MRPL22, IL17RB,
ACVRL1, WDR25, ZSCAN16, FAU, TMEM266, ELOA, TMEM258, PLEKHA3, SLC7A6, HEY1, NSUN2, C8orf74, FOXD1, JPT1, ZNF710, FXYD7, ZFAND4, MFSD1, B3GNT3, CD163L1, TTC32, ELAC2, SMG6, RPS19BP1, VAC14,
ART3, SLC30A6, FOXP2, KCTD14, ZNF93, HSPA14, F7, CCN5, MGAT4D, TMEM97, ZSCAN30, MADCAM1, UBE2J2, UPP1, AP4M1, ASAH2B, SKOR1, USO1, GPRC5C, CDKL5, QKI, TSPAN32, DHX37, ZNF33B, PDE2A,
C20orf141, DNMT1, NFKBID, C19orf25, SLC25A17, CDYL, STX16, GAB1, DDX39A, C1orf35, LARP7, BTNL9, ADCK2, FYN, TKTL1, TMCC1, PTRH2, THAP8, ATM, PGBD1, H2BC13, C11orf96, LRRC75A, SLC25A21, PARP14,
CUEDC2, CUL5, SREBF2, APOC4, NEK4, NIPA2, PIN4, BIN2, EFCAB12, C3AR1, PCDHGC4, CBLN1, SYTL3, DESI1, MED19, CHODL, DAAM1, TCN2, ADPRHL1, GIMAP8, PRPSAP1, COL19A1, BMERB1, AARS2, ZNF185,
ZNF222, DDX52, NR1H3, SLC34A1, CLINT1, DAPP1, TANC1, PMM2, CYP46A1, CAPRIN1, CFAP54, NRGN, MYB, DNAJC28, PPP3CB, LDLRAP1, NFKB2, PDE8B, HROB, KHK, CATSPERB, CD14, XRCC1, TSC1, PPP2R5C,
MORF4L1, PTPRD, LLPH, NPAS3, NAT10, RRM1, BMPER, PPEF1, DENND4B, CLHC1, FBXO27, FGFR4, DNAJC2, SLC9C2, PIBF1, NUDT4B, EEIG2, RPL9, HOXA5, MIB1, STK38, SH3BP2, HOXB6, DPCD, LAMB1,
USP32, CCDC28A-AS1, GFY, SERPIND1, NR1D2, HJV, ABRAXAS2, TUBA1C, SACK1D, ACSL4, MDH2, NFYA, CCDC59, GATA1, LCA5L, NOL4, DARS1, NLRX1, VPS39, PLBD2, TUBGCP2, FEM1A, RIMOC1, MARS2, RNF8,
XRN1, GDI2, SEC23IP, SLC5A11, SLC35B4, CAPN1, IKZF1, HOMER1, POLR2G, NT5E, USB1, PLPPR2, TTC31, ATF1, ABCC2, SCYL3, ZNF816, ZNF780A, DNAJC14, MT1G, EPB41L4A, DTYMK, FFAR2, PDE11A, SEC62,
ST6GALNAC2, STX11, FCGR2A, MLF2, ERBIN, UBXN8, KRT10, IQSEC3, POP5, HDAC2, POM121C, UBE2Q2P16, EEF1E1-BLOC1S5, LRRC75B, TOR3A, ZNF501, IGLV2-14, PEX2, IKBKG, PLPP2, UTP11, EEIG1, SETD1A, C9orf43, TRPA1,
SMIM14, MOGS, PARD3B, SH2D4B, WDR73, EDEM2, KIF2C, RBM25, APEX1, SYNCRIP, LYSMD2, IL23R, RABGAP1, TASOR2, NLRP4, HRK, ACOT9, STX1A, MTDH, PSMB8, NRXN3, PLPBP, UACA, KCNAB2, NFKBIL1,
MTR, ENY2, AK3, SDHA, PHC2, CAND2, EXD2, KNTC1, NDUFAF5, PLXNA4, ANKRD29, CENPK, EIF3K, ZFAT, RGS14, NRSN2, VWA5A, CNR2, EIF4H, CCDC40, TMEM234, MRPS15, ECI2, POC5, DGAT2,
FLAD1, EVC, CYP3A43, TAB3, KCNK5, COX11, ECHDC1, TUT7, KMT2A, CCP110, ATG3, CAPS2, ZNF45, RIPK2, NT5C3A, MBLAC2, SYT17, KSR2, SLC6A8, PTP4A2, ANKRD13C-DT, PLEKHG3, RPGR, CD2AP, EPSTI1,
RAPGEF6, RRAS, RAF1, SELENOT, FAM193B, PAK6, NR1D1, CARS2, TMEM134, PLXNB3, CERS6, ZNF274, PLAT, MBIP, SLC16A13, LIMK2, LRRC45, INKA1, HMGB2, HAND2, CBLN3, SLC39A11, POLR3H, LRRIQ3, ADGRG7,
ZNF664, FOCAD, GLOD4, SDSL, HASPIN, ABCC4, DUSP13B, SSBP1, TGM5, LRRC24, G2E3, ZNF174, ZNF821, SFMBT1, ZNF335, ATP6V1E2, PDGFRB, ZNF57, SLC25A18, PAM16, AP1G1, SWAP70, CUTC, EPAS1, SLC7A8,
FIGNL1, HSPA4L, ZNF343, VAMP2, CPSF7, UBE2F-SCLY, ADGRV1, KCNAB3, TRIP13, PRPF40A, ALAS1, FZD1, RPS15, ACOT8, QSOX2, PNN, GPER1, PRSS23, LMO4, MRPL2, TMF1, IFT172, ERICH6, YBX1, PFDN5,
CRIP2, PSMC5, LRRC20, SPATA4, TMEM184A, RPL23A, TSNARE1, DDOST, TRMO, DNAJC5, SLC26A2, KIFAP3, UBA52, FAM89A, MTNAP1, SLC25A1, MTFR1, ATRAID, RPN1, E2F4, GJA3, PNMA1, SERP1, PRMT9, DDX47,
CBFA2T3, ROR2, MYO1G, ABL2, CALD1, VASH1, TRBV6-6, PAXIP1, TNNI3K, NOP16, ITFG2, IL17RE, SLC35F3, RASSF8, UXS1, CENPW, BMAL1, ARK2N, MT1M, CRLF1, RPS24, SOD3, DBNL, CCDC178, REEP4,
CHPT1, HYAL2, UGP2, NUF2, CLIC4, ARMC12, MCMBP, REEP5, KRABD3, MRPS27, OSBPL11, FANCE, ZBTB44, DDX25, TSNAXIP1, COLEC11, FRYL, MIEF1, RAB3D, SEMA7A, RINT1, MPC2, HOXC13, FYTTD1, GAB2,
SDCBP2, MAFA, FAF2, UBTD1, SSNA1, TRMT5, POPDC1, ZNF281, ANKRD31, RPL7, GALK2, SECTM1, C1orf74, CDADC1, BBS9, TRBV7-4, RHEX, ZC2HC1A, FBXL13, RAP2B, CPAP, ZNF347, LAT, NRCAM, PAQR7,
MPRIP, TMSB4X, MAPRE2, UQCR10, PCMTD2, MRPS30, RNASEL, ZC3HAV1L, RPL17-C18orf32, C9orf78, IPO11, EHD1, CCDC12, KIF27, C1orf122, RHOH, EIF4G3, ZNF112, LIG3, CYTIP, PRRT2, ISX, GPATCH4, VAMP7, PPP1R18,
CASP1, RGS5, SSR1, STX1B, PHF23, SPDL1, MSN, MIF4GD, PDCD4, KIAA0513, H2BC4, ESRP1, DPF1, F2RL1, ECM1, RPP30, ENTPD8, UBAP2L, SERPING1, APELA, MED11, FNDC11, TRAPPC8, DSE, THNSL1,
FAM117B, ZNF418, PSD4, MSH6, TRAF3IP3, NOS3, TUFT1, SPECC1, PRSS35, NCAPD3, INTS6, EXOC1, CHAC2, SLC51A, RPP25, NKPD1, TMEM120B, GFOD1, PICK1, STOX2, GORASP2, TMEM121B, PDE4D, PCCB, EIPR1,
PRDM4, ELAVL3, SRSF5, ZRANB2, FCHO1, PABPC1L, NFS1, GMEB1, SELENOM, ATRX, MIGA2, RPS3A, MAGT1, INAVA, MRPL24, MYL12A, NSMAF, SLC1A7, MRPS14, BAD, ACP3, ACAD8, FAM227B, KMT2C, CTSG,
PPM1B, RPL41, PPFIA1, ZFHX2, B4GALT7, HPS6, DCXR, PEAR1, ROPN1L, RNF7, EIF2B1, ZZZ3, ACTB, NPLOC4, PHF19, MUC20, CIMAP1B, BFSP1, TMEM198, HDGF, TXNDC9, EHD4, HPN, FTH1, DEDD2,
CFAP418, CUX2, SPATA6, ARHGAP44, THNSL2, MCCC1, OTUD1, MT1F, NCF2, FAM234A, ADAP1, CRB1, SLC17A5, XPO7, EHBP1, HAGHL, MIR9-1HG, KAT8, IREB2, ZMAT3, BCAS4, MSTO1, PTGS1, CYFIP2, ZNF763,
STT3A, SNX5, DGKK, EGFL7, ALOX5AP, TAS2R14, VSTM5, TRPS1, DDX10, CPEB1, ZNF497, TBC1D19, CBX4, QRICH1, SPRED2, SDHAF1, CNN1, SCNM1, RBMX2, ADAMTSL5, OSTC, PRPH, EPHB6, PRELID3B, BTF3L4,
NPR1, RABGGTB, HIF1A, MRPL49, PPP2R5D, RRM2, LRRC37B, ARHGEF26, RARS2, DNAJC10, FN1, MCUB, MRPL52, KDELR3, TUSC1, YARS2, CLSTN1, YJU2B, ASB8, ATG9B, S1PR1, SAAL1, LYPD6, AGBL1, PARD3,
DNAJC27, TATDN1, TMPRSS4, PRCD, EP400P1, DYSF, UBE2L6, PAXX, ENO3, PRR7, KCTD5, CIMIP6, CREB3, SENP6, ZNF771, SYNE4, SIGLEC6, ZNF391, SHKBP1, WDSUB1, EGFR, GNA11, TBC1D24, ATP6V1C1, PKLR,
IRF5, CD3D, HOXA4, CDKN1C, UBAC1, JAK1, APPL1, TRIM68, PHKG2, ZNF431, LIMK1, DISC1, OTOG, BRCC3, ERCC8, COQ10B, FAM229B, PEX13, SNAP23, HFM1, ENTPD7, FGFR1, SCGN, TEP1, EMSY,
NUP88, CLASP1, UTP3, ANKRD40, PPP1R8, CAPN12, UTP4, ZC3H7B, VPS37D, PACC1, NEU2, SFI1, GYG1, SRM, EPDR1, MRPL57, COXFA4, CDC42, LGR4, SCUBE2, NPNT, KDM5C, CARF, ANKRD49, DELEC1,
SUMO2, TRPC1, NODAL, LEF1, CLUH, RHAG, ARHGAP5, ADGRA1, STXBP4, GPKOW, FKSG62, BMP3, IL5, RSAD1, PIERCE1, SKP1, DLX1, MSR1, RBM33, ACBD4, TIRAP, MKKS, IL1RN, CHPF, TUSC2,
CHSY3, CPSF3, TMOD4, ADAM28, RPL27, POLR3F, TSLIG1, ECHDC2, PKP2, NOTCH1, SCO1, MINDY2, C1RL, RNASEH2C, IER2, CLUL1, GSK3A, MRPL27, HAPLN4, EID1, TNFRSF1A, GATAD2A, STAU2, IL33, BNIPL,
UBXN11, KCNC1, CDK12, ZNF442, MRE11, CHD1L, SPAG6, MMAA, CCSAP, RAB2A, DPH1, TLE4, SUPT4H1, FOLR3, CFAP251, TYMS, WHRN, PDZD8, UMAD1, TSTD3P, RNASE4, SAC3D1, RHEBL1, CD9, KIAA0319,
NUP54, IGDCC4, POMK, AK5, DGKI, CORO7, LRG1, SIK3, DNAJC1, SLC2A11, ABCA3, CALR3, ZNF346, ANG, PTPRM, CYP51A1, BAP18, BSDC1, EXTL1, UPRT, CASQ2, PATJ, EIF3H, PAWR, PIGA,
RBM26, SELENOF, GALT, GGCX, TSLP, F2, KCNK9, OPA1, PARP1, CCDC138, HMGN4, PGRMC2, SYS1-DBNDD2, MARCHF3, ADAMTS3, GALNT4, DUSP23, HIVEP3, GPAM, ANKLE1, ZNF319, PRKCI, SH3BGRL2, IRF9, LRFN4,
UGGT1, SMTNL2, DDX23, MOB3C, CLIC3, CORO1C, CYB561D2, NDUFB1, SSU72, SIRAL2, ELL2, FASN, PDK2, SPTA1, PROKR1, ZNF146, SNF8, EIF2AK3, SCARB2, KLHL21, URB2, HMOX1, MITF, HIF1AN, NDUFAB1,
RPL36, PPA2, DYNC2I1, DDAH1, SMO, ZNF573, PPM1A, FGF23, ALDH2, POLR1C, SCN4B, ZNRF1, GON7, TM4SF19, ZBTB40, CRYM, CSF2RA, RPS14, UBE2R2, CUL2, PXMP4, MCM7, H2AC7, CENPL, PHIP,
RDH14, NIPSNAP1, GPR52, TRPV2, XAB2, NUDT6, USP4, ZBTB34, FBF1, RERE, TBX20, PTBP1, PFKP, BRIX1, JDP2, ARPC5, HPCA, SHOC2, FBXO43, ZNF878, RALY, EDN1, GMPS, SYDE2, ALCAM,
NACC1, ST6GALNAC3, HMGXB4, SLC35F2, BRD7, PIR, PTMA, PEPD, MRPS16, KLHL24, METTL22, SMG9, MTF2, TBC1D32, SELENOW, ABHD16A, YPEL4, ANGPT1, MPPE1, RP2, FAM110C, CPVL, VIM, CGREF1, RBBP8,
CNOT8, SHB, ATP23, FHIP1A, ZSCAN31, DYM, FSAF1, LDHB, RSU1, MAP3K8, USP16, DHRS2, TTLL4, UEVLD, TMEM242, PCBP4, VPS45, CCIN, RADX, RBM15, PBLD, OVOL2, H1-4, SF3A2, SLC25A32,
EVI5, ARHGAP28, MTLN, POFUT1, RBKS, SGPL1, CDC25C, B4GALT2, CFAP276, CENATAC, CHMP4A, HINT2, TXNDC5, MAL2, TRAJ41, RPUSD1, METTL3, CCDC68, GOLGA8B, LMBRD2, PDIA4, CYB5B, GABARAP, RANBP9, NAALAD2,
GPR82, MPPED1, MFSD11, SLC2A5, PDGFB, TMX2, HNF4A, GIPC1, POMP, SERPINB6, KCNJ15, TSSK2, PFKFB3, MOCS2, ZC3H7A, TRAIP, OSM, BNIP3, HPDL, PLCXD1, PIGK, LRRFIP1, RHBDF1, WSB2, ZNF683,
RSPH4A, PNPT1, ZNF287, TMEM175, HDAC9, NUDT7, EGLN3, TMEM107, CALB2, CSNK1G2, DPH7, C10orf53, BOK, GRIA4, PTGER2, TVP23A, ZBTB5, TRIM27, BTBD10, AKTIP, RAC2, STARD9, CD101, TMEM117, SLU7,
KCTD21, NAT9, KCNE3, MLLT1, LRRK1, RBM15B, ZNF530, COX14, LIPE, FRRS1, NFKB1, ZNF408, PRDM2, METTL14, ELMO1, IQCC, MPST, BDP1, TTC16, GPR132, NDUFA12, H2BC17, ALDH7A1, POMT2, CFAP410,
PAX9, MTRF1L, GPR137, BOD1, MASTL, ZBTB10, SART1, TFIP11, CCDC97, MVD, CAB39L, EXOSC5, VCF1, USP46, SNTB2, LSM10, LGALS12, HSH2D, B9D1, L2HGDH, DOK4, GNG5, ATP11C, TIMP1, POLRMT,
PLAG1, SKP2, TTC12, ZBED3, CSE1L, LGALS2, FDFT1, LYL1, HHIP, STIM1, FIZ1, RAP1B, RNF25, MEF2D, CFL2, ARL11, MAGED2, SAMTOR, CTXN2, SLC1A1, NMT2, DNHD1, HERC1, SEC63, ZNF688,
TMEM170A, PHF14, CYCS, ROS1, BACH2, HDGFL2, FIRRM, EPS8L1, LSMEM2, INTS12, CLDN19, SIPA1L2, ZNF264, PRCP, ZNF711, NDUFA3, UPF3B, CD160, DDHD1, U2AF2, FAM43A, C2orf42, SPIN4, CH25H, TMC2,
ZBED8L, C19orf33, MED12L, FGF18, ZNF639, CYSTM1, CLIC5, UAP1, SOWAHC, FTO, PSG11, NUP160, MROH1, CCDC50, EBAG9, NOP14, GPHRA, GALNT13, RMND1, SH3BP1, THAP12, KHNYN, LMBR1, ZNF324, ZNF524,
RNF135, GLO1, SRPK1, ADAMTSL1, GRIA1, AVPR2, VPS9D1, PIP5K1C, AP1B1, CYP11A1, RPL32, LRRC59, LPGAT1, SDAD1, MCU, UBOX5, FAXC, ALDH9A1, PPIL6, DHFR, LRRC9, IGLV3-9, H2BC14, EDC4, ARFGAP2,
RGS6, GLUL, TOB1, PAQR4, LRP4, C16orf54, AGGF1, BMI1, PIP4K2B, TMEM44, DDX11, SORL1, GDNF, PYURF, ATP6V1G1, MUC13, RAP1A, DCAF17, RAB40B, RASGRP2, ASPSCR1, PHKG1, LCN8, SIX4, PHF20,
KLHDC1, MME, EVA1A, RNASEH2A, SDC1, SLC25A20, MAP2K2, PAAF1, INPP5D, CFAP119, INTS1, FANCM, NMNAT2, FAM187A, AJUBA, FOSB, UCHL3, RAB34, ORMDL1, TMEM123, CD82, DAPK2, GPR150, HDAC3, DNTTIP2,
OPA3, TMEM245, ADGRG1, ZNF438, C6orf62, SLC26A6, DPH6, MIX23, RGMB, SRRM2, ATP6V1E1, PICALM, ENOX2, TUBA4A, TMEM179, ELOVL1, NLRP1, TPK1, IQGAP2, SPRTN, CREBZF, EFCAB14, PNISR, PRR15L, ANO8,
DNAAF8, GHRHR, HRC, JAK3, AKIRIN2, LIX1L, GMFB, RUVBL2, SPTLC2, ZCCHC7, YIF1B, SLC35A3, DHX15, SUPV3L1, SFMBT2, H2BC18, GFER, BTBD2, MINK1, KLB, SACM1L, MT1H, BICD1, RAVER2, ACAP3,
ARHGEF4, CCDC85A, USP6NL, MECOM, C2orf81, FLOT2, CENPBD1P, NDUFA13, MLC1, PRPF39, ABL1, SRSF6, GRM2, PEDS1-UBE2V1, RPL15, LMOD1, G6PD, FKBP8, FBXW9, ALG1L2, PEAK3, TSN, DPY19L1, RIMS4, ADPRS,
GCA, GIGYF2, ABHD3, DOHH, ASH2L, CASZ1, CSTF2T, MSANTD3, KRT19, HSP90B1, HDHD3, UQCRQ, UBR2, DHRS4, ZNF32, RPS6KA2, H1-5, KIF23, BEX1, HACD1, NOS1AP, SYPL1, RCL1, UBE2V2, KLHL42,
SGPP2, NRTN, CNGA4, CAMKK2, THBS3, ATP6V0E1, GUK1, ART4, CENPC, LRRC14, NCOA3, CLCNKB, TSG101, MOXD1, COL9A3, MMP24OS, VTI1B, COG8, NUDT18, UTP25, LKAAEAR1, PPP1R9B, XPO6, ZNF714, HOXC4,
PBK, ABR, TMEM41B, HNRNPUL1, CAPZA2, CPSF4L, RGP1, WDR1, DROSHA, SYVN1, CDK9, PPFIA3, TTLL7, KDM6A, SHH, ANKS1A, ANKRD11, TRIT1, CTSZ, KLHL18, PSMD8, COA8, SCYL2, PSMB10, ATN1,
ZNF564, DEPDC1B, HAUS4, NAXD, ANXA4, ZNF254, MCM4, USP30, IMPACT, NUP155, ZP3, DGUOK, CTXN1, FOSL2, MTHFSD, KANSL1, ABCF1, CDCP1, DERL1, XPO4, MATN2, PKP4, CLLU1, DPP8, SHMT1,
HIRA, HEXIM1, ZSCAN5A, MARCHF5, MGAT4B, EIF4E, PSMA1, SNCAIP, ERLN, GNL3, SNX14, CCDC92, ZNF503, TBX10, ZNF544, C4orf17, THBS1, PSMB6, EPHA1, KLHL12, NDUFAF7, MOCS3, SLC35B2, ADGRG3, USP28,
SMARCAL1, PTTG1, TCAIM, AVPI1, FAM241A, STAMBPL1, PCLAF, GPR84, FLT3, PMFBP1, NUDT12, FEM1B, KIDINS220, OR2F1, TEAD4, ICAM1, EMC2, GLIS3, ZMYND11, KDM8, SLC19A1, KBTBD3, STYXL1, RNF43, HES2,
MECP2, DEPDC5, OGA, ZFP36L2, RARB, BIN1, OSBPL6, SLC27A3, CARMIL2, SAMD11, ATXN3, KIR3DL3, DIS3L2, CCL3, CDCA3, AADAC, NOS2, ANO6, IRF2BP2, ADISSP, GALC, TMEM87A, SLC22A8, TIGD7, MAD2L1,
GTPBP10, ATP5PD, NOL12, EPS8, SLC25A14, PDE7A, KPNA1, LIMS1, DCP2, ZNF514, ITGB3BP, SLC6A14, WDCP, FYB1, GABPA, PRDX4, COMMD7, S100A2, LPCAT4, PRDM5, PARD6B, PTPRC, SINHCAF, BHLHE41, EIF2AK2,
FAM219A, RIPK1, RBFOX2, PGBD3, WNT2B, LRRC14B, EED, HINT1, CBLB, TSSK3, CTNS, KIF26B, ELOB, AKAP9, ERG, GPR137C, PRKD1, GPR137B, ATL2, THAP9, SENP2, DISP2, RIN3, C19orf44, RSPH14,
INO80E, SMU1, ARL8B, ALKBH3, ZBTB45, ATP6AP1L, ISCA2, STXBP1, REEP2, ATG13, C4orf46, EPS8L2, TFR2, DENND2C, RNF144B, BMP4, PRG4, GPX5, GDPD3, PLCB4, GSTZ1, CHD9, POFUT4, ARMH4, ZNF737,
MDN1, TGFB3, C17orf75, TRAPPC6B, HAPSTR1, HMBOX1, ERN1, MRPL34, YWHAZ, HS1BP3, CXCL12, KLK10, PPIB, BRI3BP, LEFTY2, ADSS1, RTL9, HAS3, DTX3L, TSPOAP1, CACNB1, FAM124A, PI4KB, PLPP6, MPV17,
ATP13A2, ALX4, JMJD4, DCP1A, PPP2R5A, DOCK8, UTP14A, TRAM1, TMX4, MRPL3, HELQ, TEAD3, ADGRB3, SLC25A24, PTPRT, ERO1B, GRIN2C, HAAO, CD4, THAP1, TET1, FBXW11, ATG4A, FAM110A, PAPSS2,
SPRYD3, TOR4A, TXNDC11, MAP3K4, PLXNA3, MGST3, MTMR11, DENND5A, ELAPOR1, UBR7, HNRNPA0, SERPINH1, HECW2, PPP2CB, PPP1R11, EIF4B, KBTBD8, PDIA3, NBPF1, DRC10, TRAV34, EFTUD2, SMC4, IGDCC3, KRT77,
OAF, ZNF219, TNFRSF21, H3-3A, SIRAL1, COQ4, ZFYVE26, BLM, IMPA2, COPZ1, PSMD12, HOXA9
